Compound: PD057597
Species: Homo sapiens
Database: Probes & Drugs

Targets (7):
- ADRA1A (adrenoceptor alpha 1A): biochemical pActivity 6.17
- ADRA1B (adrenoceptor alpha 1B): biochemical pActivity 6.17
- ADRA1D (adrenoceptor alpha 1D): biochemical pActivity 6.17
- HTR1A (5-hydroxytryptamine receptor 1A): biochemical pActivity 7.06
- HTR1B (5-hydroxytryptamine receptor 1B): biochemical pActivity 7.06
- HTR1D (5-hydroxytryptamine receptor 1D): biochemical pActivity 7.06
- HTR1F (5-hydroxytryptamine receptor 1F): biochemical pActivity 7.06
